GOMF_C_C_CHEMOKINE_RECEPTOR_ACTIVITY
Homo sapiens, MSigDB 2026.2.Hs, GO molecular function

C-C chemokine receptor activity

Exact source: GO:0016493

Members (26):
CCR8, CCR2, ACKR2, CXCR4, CCR4, ACKR3, CXCR2, CCR6, CXCR3, CXCR1, CXCR5, GPR75, CCR1, CCR10, CCRL2, CCR3, MAS1, MRGPRX2, ACKR4, XCR1, MRGPRX1, CCR5, CXCR6, CX3CR1, CCR9,
CCR7
